GDP-fucose import into Golgi lumen
Homo sapiens, Gene Ontology annotations

The directed movement of GDP-fucose into the Golgi lumen. GDP-fucose is a substance composed of fucose in glycosidic linkage with guanosine diphosphate.

Identifier: GO:0036085
Synonyms: GDP-fucose import into Golgi; GDP-fucose transport across Golgi membrane; GDP-fucose transport into Golgi lumen
Parent terms: is a GDP-fucose transmembrane transport; is a cytosol to Golgi apparatus transport
Aspect: biological process
Evidence codes: IBA biological aspect of ancestor; IDA direct assay; IEA electronic annotation

Genes annotated directly (1):
- SLC35C1 (solute carrier family 35 member C1): involved in, IDA PMID:11326280; IBA; IEA
